hypogonadotropic hypogonadism 16 with or without anosmia
Danio rerio, Alliance of Genome Resources disease annotations

A hypogonadotropic hypogonadism that has material basis in mutation in the SEMA3A gene on chromosome 7, sometimes in association with mutations in other genes.

Identifier: DOID:0090080
Synonyms: HH16; SEMA3A-RELATED CONDITION
Parent terms: is a autosomal dominant disease; is a hypogonadotropic hypogonadism; is a Olfaction Disorders
Evidence codes: IEA electronic annotation

Associated genes (2):
- sema3aa (sema domain, immunoglobulin domain (Ig), short basic domain, secreted, (semaphorin) 3Aa): implicated via orthology, IEA based on SEMA3A (Hsa)
- sema3ab (sema domain, immunoglobulin domain (Ig), short basic domain, secreted, (semaphorin) 3Ab): implicated via orthology, IEA based on SEMA3A (Hsa)
